# BUB1

Organism: Homo sapiens
Source: miEAA, NPInter mature

microRNAs (69):
hsa-miR-552-3p, hsa-miR-302d-3p, hsa-miR-7-2-3p, hsa-miR-526b-3p, hsa-miR-570-3p, hsa-miR-519d-3p, hsa-miR-495-3p, hsa-miR-29a-3p, hsa-miR-139-3p, hsa-miR-876-3p, hsa-miR-548t-5p, hsa-miR-93-3p, hsa-miR-299-3p, hsa-miR-3174, hsa-miR-3145-3p, hsa-miR-1279, hsa-miR-3117-3p, hsa-miR-302b-3p, hsa-miR-17-3p, hsa-miR-657, hsa-miR-3143, hsa-miR-3167, hsa-miR-4302, hsa-miR-338-3p, hsa-miR-3065-3p,
hsa-miR-199b-3p, hsa-miR-374b-3p, hsa-miR-922, hsa-miR-302a-3p, hsa-miR-548x-3p, hsa-miR-30b-3p, hsa-miR-542-3p, hsa-miR-376a-5p, hsa-miR-769-3p, hsa-miR-670-5p, hsa-miR-494-3p, hsa-miR-648, hsa-miR-2278, hsa-miR-595, hsa-miR-876-5p, hsa-miR-520g-3p, hsa-miR-128-3p, hsa-miR-520h, hsa-miR-30a-3p, hsa-miR-193b-3p, hsa-miR-106a-3p, hsa-miR-1290, hsa-miR-106b-3p, hsa-miR-30e-3p, hsa-miR-3199,
hsa-miR-20a-3p, hsa-miR-302c-3p, hsa-miR-943, hsa-miR-7-1-3p, hsa-miR-30c-1-3p, hsa-miR-199a-3p, hsa-miR-1288-3p, hsa-miR-30d-3p, hsa-miR-629-3p, hsa-miR-543, hsa-miR-574-3p, hsa-miR-582-3p, hsa-miR-3169, hsa-miR-186-3p, hsa-miR-3148, hsa-miR-1269a, hsa-miR-450b-3p, hsa-miR-10b-3p, hsa-miR-20b-3p
